Set: Birdshot chorioretinopathy
Species: Homo sapiens
Database: Enrichr library Rare Diseases GeneRIF Gene Lists
Set type: genes associated with a disease
Resource: https://www.ncbi.nlm.nih.gov/gene/about-generif

Genes (12):
KIR2DS1, IL17A, KIR2DS4, HLA-A, ERAP1, ERAP2, KIR2DS2, KIR3DS1, HLA-C, KIR3DL1, KIR2DL1, KIR2DS3
